Organism: Danio rerio
Source: Alliance of Genome Resources disease annotations
Evidence codes: IEA electronic annotation

Associated genes (1):
- rbp3 (retinol binding protein 3): implicated via orthology, IEA based on RBP3 (Hsa)

Disease: retinitis pigmentosa 66
A retinitis pigmentosa that has material basis in mutation in the RBP3 gene on chromosome 10q11.
Identifier: DOID:0110393
Synonyms: RBP3-RELATED DISORDERS; RP66
Parent terms: is a retinitis pigmentosa
